Organism: Homo sapiens
Source: miEAA, NPInter mature

microRNAs (1):
hsa-miR-877-3p

microRNA set: NONHSAG006467
